amyotrophic lateral sclerosis type 26
Drosophila melanogaster, Alliance of Genome Resources disease annotations

An amyotrophic lateral sclerosis that is characterized by adult onset of upper and low motor neuron disease causing bulbar dysfunction and limb weakness and that has material basis in heterozygous mutation in the TIA1 gene on chromosome 2p13.

Identifier: DOID:0081380
Synonyms: ALS26; amyotrophic lateral sclerosis 26; amyotrophic lateral sclerosis-26 with or without frontotemporal dementia
Parent terms: is a autosomal dominant disease; is a amyotrophic lateral sclerosis
Evidence codes: IEA electronic annotation

Associated genes (3):
- CG34354 (uncharacterized protein): implicated via orthology, IEA based on TIA1 (Hsa)
- Rox8 (Rox8): implicated via orthology, IEA based on TIA1 (Hsa)
- trv (trivet): implicated via orthology, IEA based on TIA1 (Hsa)
